# Hyperammonemia

Organism: Homo sapiens
Source: Harmonizome dataset CTD Gene-Disease Associations
Set type: disease
Association: gene-disease associations by manual literature curation
Measurement: association by literature curation

An increased concentration of ammonia in the blood. (Human Phenotype Ontology, HP_0001987)

Genes (557):
CPS1, TYMS, NAGS, OTC, GLUD1, GSK3B, PPP3CA, CASP3, CTNNB1, CCN2, ASS1, SLC22A7, FAS, ASL, CHKA, TOB1, JUN, MAGED1, TNF, CSNK2A1, DNAJC5, BCL2L1, VCL, DUSP1, ABCB1,
CFLAR, HSPB1, MYO1E, GNB2, DDIT3, RELA, UGT1A6, PER2, UGT1A1, TMEM184B, BDNF, ABCC1, UNG, GFAP, VEGFA, PARP1, ITPR1, ARL6IP5, NRP1, SLC10A1, NOS2, ROCK2, SLC16A1, DHFR, NR1I2,
ABCC2, CYP3A4, CHRNA4, HTRA1, GLUL, GAMT, PRKCE, EGR1, GCSH, ABCG2, NR2F2, BBC3, BCL2, TNFSF10, CDH1, AMPD2, CASP8, POR, REST, MAP2K2, BCL2L11, CCNE1, PPARG, ACIN1, TGFB1,
COL3A1, PPP1R15A, PPARA, AGT, TGFB2, GCLM, PER1, TXNRD1, MAOA, SLC12A2, RGS4, MAPK14, MMP13, GPAM, UBTF, MAP2, ATF4, KIF3A, NGFR, MYBBP1A, HERPUD1, HMOX1, TUBA1A, CAT, IL6,
ABCC5, IGF1R, PLCG1, SF3B1, DDX6, EFHD2, SYT1, CAP2, AIFM1, CALM1, TNFRSF10B, CD93, UCK2, NFKB1, MARCKS, CX3CL1, PFN1, SCN1B, TANK, CD151, AKT1, SMO, NFYB, IL10, FADS2,
SLC22A9, DDX5, ATP5F1D, ARHGEF7, GRINA, FZD4, EFNB1, GFRA2, DAPK3, CKB, SRC, HES1, SLC5A6, IQGAP2, PLIN2, CDC6, FNBP1, IMPA2, VCAM1, FOS, UGT1A8, MAP2K5, SDS, GNE, DPYD,
SKAP1, POU2F1, NFIC, GSTM1, INHBA, NEDD4, FGFR1, CSAD, XDH, SLC22A8, GCLC, FSTL1, MRAS, AZIN1, ALB, NAT2, SREBF1, PDPK1, KPNB1, HNRNPH1, RAMP2, ZBTB7A, SEMA4F, ITPKB, STAT3,
SLCO2A1, EGR2, IL1B, PDK4, LAMC1, IGFBP5, EIF4A1, GFRA1, PDLIM7, IL2, DNAJC6, DNM3, VPS4A, GORASP2, CAMK4, SLC27A1, YWHAB, SLC37A4, JUP, PTGIS, PLSCR1, H1-0, HSPA1A, ANKRD1, ACVR1B,
EFNA2, ESYT1, GNPAT, RGS2, MAPK3, PRKCB, TNFRSF11B, HDGFL3, FLNB, POMGNT1, AFMID, NINJ1, GUCY1B1, AHCY, GPX2, PTK2, GRIA2, IGF2R, BID, CYBB, MAPK1, FOXA2, NCOA3, FER, GNAI2,
DUSP6, AVPR1A, GEM, BACE1, PRPF18, PI4KB, AIMP2, KCNT1, B4GALNT1, MVP, BMAL1, DRD2, CCN1, CD47, CDK2, CCND1, CCND3, RND2, TNNI3, GFRA3, VAPB, NUCLEOLIN, PCSK4, ACOX1, SOD2,
AMPD3, BAX, PPP1R12A, NR5A2, TXN2, NPY, EDNRB, ECHS1, STYX, BRCA1, HSPA1B, ARHGEF1, GPSM1, NDEL1, PLVAP, ME1, PF4, BAK1, VDR, YWHAE, SLCO2B1, EPB41L3, EYA2, ARFGAP1, BLMH,
SYT11, ZNF207, CHKB, CYP2C9, SNCA, SGK1, ACSL4, ALCAM, WNT5A, DUT, GPX1, F3, UBE2S, PBX3, MAFB, DNM1, ABI2, TTL, ERBB2, CTSB, FNDC5, HMGCS1, CHEK1, KMT2E, VPS13B,
SP1, UCHL3, BLCAP, NRIP1, SPTBN1, TYMP, IFNG, CPT1A, KPNA2, GPT, SFPQ, KITLG, CAV1, SPTBN2, UNC13B, ADA, GAB2, MVD, PAK6, CUL5, MYCN, SLC38A2, EIF5, SCARB1, CD44,
LEP, CD74, CCNF, MYC, TKT, HMMR, POU3F1, HNRNPC, SNAP29, IFIT1, SNCB, CELSR1, DDX39B, CTSD, SDC4, EFNA1, CASP9, PDIA4, UGCG, EPRS1, PCBP1, PRODH2, SEPTIN9, DYNLL2, PXMP4,
RALGPS2, PJA2, HSP90AA1, SLC19A1, PRKCZ, GSTP1, NME1, NTS, BNIP3L, TK2, SUV39H1, DVL1, EHD2, BMP2K, PEX2, PRKAG2, HPCAL4, GADD45A, UGDH, NAA15, SLC38A3, KLK6, PLEKHA5, THOP1, ABCC4,
ABI1, KCNJ4, LIMK2, SYT12, TRIOBP, CDKN1B, DUSP5, CDC25A, HCRT, MED13L, NPR2, EZR, PURA, PIK3R2, MR1, SLC16A2, GIPC1, GRIK5, TSPAN4, MT1A, RAF1, SAT1, SIGMAR1, TYK2, STK10,
THNSL2, CLN8, RPL21, HSPD1, FOXN3, GSTO1, S100B, ABCA1, COL1A1, CAMK2A, ZNF483, ETF1, CTNND2, DTX4, LDLR, UCHL1, BAG3, MAP2K6, JAK1, RB1, PRKCA, ARHGAP26, PCYT1A, VAMP1, GTF2I,
BACH2, ABCB6, TRIM28, VAV2, FST, HAT1, GSTT1, DNAJA1, TUBA8, ENAH, RBM14, CSNK1E, POLR1B, CLEC2D, SLC22A5, TSPO, RTKN, ARPP19, LZTS3, CD81, NUP88, PCYOX1, ITPKA, HSPA8, PRDM2,
GHR, HSF1, BIVM, CDC25B, IGFBP2, MGAT2, JUNB, PPP1R2, ENTPD1, KLF13, WDR1, ARL4C, TJP3, CTBP2, PRPS1, CPN1, EHHADH, PTEN, PLAT, HDAC1, IL18, G6PD, NUCKS1, BAD, STXBP1,
GTPBP2, SARS1, ADORA2A, MCF2L, KALRN, ABCC3, LGR4, LYZ, AKR7A3, TLR4, FOXO1, SELENOP, DRD5, G0S2, GNAO1, ALDOA, AACS, GPLD1, CLTB, ATXN1, GJA4, AKR1E2, IL1A, NAT1, ANGPTL2,
MYO6, CITED2, CSTF3, DNAJB9, PSME4, COX6A1, DBT, COX6C, NGEF, NUP58, ATP6V1B2, FGA, TFRC, MCL1, MCM6, UGT2B17, LMNA, MAP1LC3A, FKBP1B, ITSN1, FZD5, B4GALT1, CEBPB, IFITM2, PSEN2,
TPMT, AURKA, THRA, XIAP, FUBP1, SSR3, FTCD, SLC38A4, GALE, CRYL1, ADIPOQ, ATF7, IDI1, SLC52A2, MBP, ALDH1A1, IGF1, CACNG1, RHOB, ODC1, FGL1, B4GALT3, PPP2R2A, SLC25A37, PPM1A,
KDM3A, TCN2, MMP14, SLC2A3, MDM2, FLT1, TK1

Link: http://ctdbase.org/detail.go?type=disease&acc=MESH:D022124
